Relations of Homo sapiens FOXP4-AS1 in curated interaction databases, through Pathway Commons

FOXP4-AS1 interacts with EZH2 (BioGRID) [PMID 29859193]; KDM1A (BioGRID) [PMID 29859193].